Organism: Homo sapiens
Source: miEAA, miRPathDB Reactome mature

microRNAs (31):
- hsa-miR-31-5p
- hsa-miR-766-3p
- hsa-miR-6717-5p
- hsa-miR-484
- hsa-miR-1180-3p
- hsa-miR-1250-5p
- hsa-miR-92a-3p
- hsa-miR-744-5p
- hsa-miR-1296-5p
- hsa-miR-125b-5p
- hsa-miR-652-3p
- hsa-miR-410-5p
- hsa-miR-4433a-5p
- hsa-miR-22-3p
- hsa-miR-494-5p
- hsa-miR-6828-3p
- hsa-miR-18a-3p
- hsa-let-7a-5p
- hsa-miR-186-5p
- hsa-miR-324-3p
- hsa-miR-615-3p
- hsa-miR-331-3p
- hsa-miR-4748
- hsa-miR-423-3p
- hsa-miR-1260b
- hsa-miR-323b-5p
- hsa-miR-4477a
- hsa-miR-4464
- hsa-miR-100-5p
- hsa-miR-99a-5p
- hsa-miR-16-5p

microRNA set: Viral mRNA Translation
